# intracellularly cGMP-activated cation channel activity

Organism: Drosophila melanogaster
Source: Gene Ontology annotations
Aspect: molecular function
Evidence codes: IBA biological aspect of ancestor

Enables the transmembrane transfer of a cation by a channel that opens when intracellular cGMP has been bound by the channel complex or one of its constituent parts.

Genes annotated directly (3):
- CngA (Cyclic nucleotide-gated ion channel subunit A): enables, IBA
- CG42260 (uncharacterized protein): enables, IBA
- CngB (Cyclic nucleotide-gated ion channel subunit B): enables, IBA

Identifier: GO:0005223
Synonyms: intracellular cGMP activated cation channel activity; intracellular cGMP-activated cation channel activity
Parent terms: is a intracellularly cyclic nucleotide-activated monoatomic cation channel activity
